# exocytosis

Organism: Candida parapsilosis CDC317
Source: Gene Ontology annotations
Aspect: biological process
Evidence codes: IEA electronic annotation

A process of secretion by a cell that results in the release of intracellular molecules (e.g. hormones, matrix proteins) contained within a membrane-bounded vesicle. Exocytosis can occur either by full fusion, when the vesicle collapses into the plasma membrane, or by a kiss-and-run mechanism that involves the formation of a transient contact, a pore, between a granule (for example of chromaffin cells) and the plasma membrane. The latter process most of the time leads to only partial secretion of the granule content. Exocytosis begins with steps that prepare vesicles for fusion with the membrane (tethering and docking) and ends when molecules are secreted from the cell.

Genes annotated directly (3):
- BOI2 (Boi2p): acts upstream of or within, IEA
- CPAR2_400430 (clathrin light chain): acts upstream of or within, IEA
- CPAR2_400550 (clathrin light chain): acts upstream of or within, IEA

Identifier: GO:0006887
Synonyms: vesicle exocytosis
Parent terms: is a vesicle-mediated transport; is a secretion by cell
